# lncRNA-PRLB (SIRT1 regulating lncRNA tumor promoter)

Organism: Homo sapiens
Source: LncTarD

Positively regulated targets (1):
- SIRT1 (sirtuin 1): Breast cancer, ceRNA(miR-4766-5p), cell proliferation(+);cell metastasis(+);chemoresistance(+); PMID 29752439
